rpl11
Homo sapiens, Harmonizome dataset GeneRIF Biological Term Annotations

ribosomal protein L11. Ribosomes, the organelles that catalyze protein synthesis, consist of a small 40S subunit and a large 60S subunit. Together these subunits are composed of 4 RNA species and approximately 80 structurally distinct proteins. This gene encodes a ribosomal protein that is a component of the 60S subunit. The protein belongs to the L5P family of ribosomal proteins. It is located in the cytoplasm. The protein probably associates with the 5S rRNA. Alternatively spliced transcript variants encoding different isoforms have been found for this gene. As is typical for genes encoding ribosomal proteins, there are multiple processed pseudogenes of this gene dispersed through the genome. [provided by RefSeq, Dec 2010] (NCBI Entrez Gene Database, 6135)

Set type: biological term
Association: gene-biological term associations from literature-supported statements describing functions of genes
Measurement: association by literature curation

Genes (9):
- BCAT1 (branched chain amino acid transaminase 1)
- MDM2 (MDM2 proto-oncogene)
- MYC (MYC proto-oncogene, bHLH transcription factor)
- NOP53 (NOP53 ribosome biogenesis factor)
- RPL11 (ribosomal protein L11)
- RPL26 (ribosomal protein L26)
- RPL5 (ribosomal protein L5)
- RPS19 (ribosomal protein S19)
- TP53 (tumor protein p53)
